# GO0050680 negative regulation of epithelial cell proliferation

Organism: Mus musculus
Source: miEAA, miRWalk GO mature

microRNAs (33):
mmu-miR-335-5p, mmu-miR-19b-3p, mmu-miR-18a-5p, mmu-miR-214-3p, mmu-miR-190a-5p, mmu-miR-134-5p, mmu-miR-181a-5p, mmu-miR-195a-5p, mmu-miR-216a-5p, mmu-miR-27b-3p, mmu-miR-145a-5p, mmu-miR-301b-3p, mmu-miR-340-5p, mmu-miR-503-5p, mmu-miR-24-3p, mmu-miR-106b-5p, mmu-miR-26a-5p, mmu-miR-30e-5p, mmu-miR-7b-5p, mmu-miR-149-5p, mmu-miR-223-3p, mmu-miR-205-5p, mmu-miR-21a-5p, mmu-miR-217-5p, mmu-miR-9-5p,
mmu-miR-486a-5p, mmu-let-7b-5p, mmu-miR-758-3p, mmu-miR-20a-5p, mmu-miR-425-5p, mmu-miR-17-5p, mmu-miR-124-3p, mmu-mir-137
